ZDHHC23
Homo sapiens, miEAA, miRTarBase mature

microRNAs (11):
- hsa-miR-140-3p
- hsa-miR-192-5p
- hsa-miR-215-5p
- hsa-miR-337-3p
- hsa-miR-4668-3p
- hsa-miR-4724-5p
- hsa-miR-497-3p
- hsa-miR-5187-3p
- hsa-miR-519d-5p
- hsa-miR-8063
- hsa-miR-873-5p
